Organism: Homo sapiens
Source: Enrichr library Rummagene kinases
Set type: gene sets mined from supplementary tables of open-access papers
Resource: https://rummagene.com/

Genes (1104):
AACS ABAT ABCA3 ABCC5 ABCG2 ABI3BP ABLIM1 ABLIM3 ABO ACADSB ACOT13 ACSF2 ADAM32 ADAMTS3 ADAMTS6 ADCY2 ADD3 ADGRD1 ADRA1B ADSS2 AFAP1L2 AFF1 AFF3 AGAP1 AGAP3
AGMO AGO2 AGPAT3 AGPAT4 AGPS AIDA AJAP1 AK5 AKAP11 AKAP13 AKT3 ALDH1L2 ALDH5A1 ALDH6A1 ALDH7A1 AMOTL1 ANK3 ANKAR ANKFY1 ANKRA2 ANKRD10 ANKRD16 ANKRD28 ANKRD29 ANKRD6
ANKS1A ANO1 ANO2 ANO4 ANTXR2 ANXA3 ANXA4 ANXA5 AOPEP AP4B1 APAF1 APBB2 APOLD1 APPL2 ARGLU1 ARHGAP10 ARHGAP18 ARHGAP21 ARHGAP22 ARHGAP24 ARHGAP26 ARHGAP33 ARHGAP42 ARHGEF26 ARHGEF28
ARHGEF6 ARHGEF7 ARID1B ARL15 ARNT2 ARRDC4 ASAP1 ASAP2 ASCC3 ATF7IP ATG10 ATG2B ATL1 ATOSA ATP10A ATP10D ATP6V1E2 ATP9A ATXN1 ATXN7 ATXN7L1 AUH AUTS2 AXIN1 B3GALNT2
B3GLCT BABAM2 BACH2 BAIAP2 BAIAP2L2 BBS2 BCL2L11 BCL7A BDH2 BEND7 BICC1 BICD1 BICRAL BMP2K BMP4 BMP6 BNIP3L BOC BPHL BPTF BRI3BP BTBD8 BTRC C1QTNF7 C2CD5
C5 C8orf44-SGK3 CADM1 CALCOCO1 CARMIL1 CARNMT1 CARS2 CASK CASP6 CASTOR2 CASTOR3P CAT CATSPER2 CATSPERG CATSPERT CCDC142 CCDC170 CCDC171 CCDC180 CCDC191 CCDC28A CCDC68 CCDC7 CCDC92 CCDC93
CCN2 CCND3 CCNG2 CCSAP CD109 CD160 CD44 CD99 CDC14A CDC14B CDC14C CDC42BPA CDH11 CDH2 CDHR3 CDK15 CDK19 CDK6 CDKL1 CDYL2 CELF2 CENPC CENPE CEP112 CEP128
CEP192 CEP290 CEP350 CEP95 CEP97 CERS6 CFAP44 CFAP70 CFH CHAD CHN1 CHST10 CHST7 CILK1 CKAP5 CLASP1 CLCN4 CLHC1 CLMN CLYBL CMKLR2 CMYA5 CNBD1 CNIH3 CNKSR2
CNKSR3 CNOT6L CNTN4 CNTRL COBLL1 COL14A1 COL16A1 COL4A1 COL4A2 COL4A3 COL4A4 COL6A6 COL8A1 COLEC12 COLGALT2 CORIN CP CPEB1 CPEB2 CPEB3 CPED1 CPXM2 CRACD CRADD CREB3L4
CREBRF CRELD1 CRIM1 CRISPLD1 CRPPA CRYBG3 CSAD CSGALNACT2 CSRNP3 CTBP2 CTDSPL CTIF CTNNBL1 CTPS2 CTTNBP2 CUL4B CXCL13 CYFIP1 CYP19A1 CYP1B1 CYP27A1 CYP39A1 CYS1 DAPK1 DCBLD2
DCDC2C DDAH1 DDX11 DDX11L8 DDX12P DDX17 DDX60 DENND1A DENND4C DENND5B DERA DGKE DGKH DHX40 DIDO1 DIP2C DIPK1C DIXDC1 DLD DMGDH DMTF1 DNA2 DNAAF5 DNAAF9 DNAI3
DNAI4 DOCK1 DOCK11 DOCK5 DOCK9 DOK5 DOK6 DPYD DPYSL3 DRC8 DST DTX4 DUOXA1 DUSP11 DYNC2LI1 DYRK2 DZANK1 DZIP1 ECHDC2 ECM2 EDEM2 EDIL3 EDNRA EEF1A2 EEF2K
EEIG2 EFCAB6 EFHD1 EFR3A EGFR EIF4E3 ELAPOR2 ELF1 ELP1 ELP2 ENOX1 ENOX2 ENPP1 ENTPD5 ENTREP1 EPC2 EPDR1 EPHA3 ERCC6 ERGIC1 ERRFI1 ESR1 ESYT2 ETV5 EVA1C
EVC EVI5 EVL EXOC6 EXT1 EZH1 FAIM FAM111A FAM117B FAM13A FAM174B FAM78B FAM81A FAP FARP1 FARS2 FAT4 FAXDC2 FBF1 FBXL13 FBXL20 FBXO31 FBXO32 FBXO33 FBXO38
FBXO42 FCHO2 FCHSD2 FEM1C FGD4 FGD5 FGF1 FGF14 FGFR1OP2 FHIT FIG4 FIGN FLRT2 FMNL2 FNDC5 FNIP2 FOLH1 FOLH1B FOSB FOXN3 FOXO3 FOXP1 FREM1 FRRS1 FRY
FRZB FSD1L GAB1 GABRB3 GALC GALNT7 GAREM1 GATA6 GATAD1 GBA1 GDPD5 GEMIN8 GET1 GFRAL GHR GIPC2 GLI3 GLIPR1L2 GLIS1 GLIS3 GLS GLT8D2 GNA11 GNAI1 GNB5
GNRH1 GOLGB1 GOLIM4 GPCPD1 GPI GPLD1 GPM6B GPR137B GPT2 GRAMD1C GRB10 GREB1 GRIA1 GSDME GTF2H5 GUCY1A2 HACE1 HAPLN1 HBB HBD HBP1 HDX HEATR6 HEBP2 HECA
HEG1 HELB HEMK1 HEMK2 HERC3 HERC6 HERPUD2 HEY1 HINT3 HLF HLTF HMGCLL1 HP1BP3 HPS3 HS3ST1 HS3ST3A1 HS3ST3B1 HSPA4L HTR4 ICA1L IDS IFT140 IGF1R IGSF10 IKZF2
IL16 IL17RD IL1RAPL1 IMPA1 INPP4A INPP5A INSR INTS3 INTU IPO11 IQGAP2 IQSEC3 IRAG2 IRAK3 IRF3 IRS1 IRS2 ITGA1 ITGA10 ITGB8 ITPR3 IVNS1ABP JAK1 JAK2 JAM2
JARID2 JCAD JHY JMY KALRN KANK1 KANSL1 KAT2B KAT6B KATNAL1 KBTBD12 KCNAB1 KCND2 KCNMB4 KCNQ3 KCNT2 KCTD18 KCTD3 KCTD8 KCTD9 KDM1A KDM3A KDM4B KDM7A KIAA0586
KIAA1549L KIF13A KIF13B KIF3C KIF5C KIRREL3 KITLG KIZ KL KLC1 KLF12 KLF3 KLF7 KLHL24 KLHL29 KNTC1 L3MBTL3 LAMA3 LAMB1 LAS1L LDAF1 LDB1 LDLRAD4 LENG8 LEPR
LGMN LHFPL2 LHFPL6 LIAS LIFR LIN7A LIPH LMCD1 LMF1 LMLN LMO7 LMX1A LONRF2 LRCH1 LRIG3 LRMDA LRP11 LRP12 LRRC17 LRRC37A LRRC37A2 LRRC37A3 LRRC37B LRRC3B LRRCC1
LRRK2 LTBP2 LURAP1L LZTS3 MACF1 MADCAM1 MALRD1 MAMDC2 MAML3 MAP1B MAP2 MAP3K3 MAP3K4 MAP3K5 MAP3K6 MAP4 MAP4K3 MAP6 MAPK8 MARCHF8 MARF1 MASP1 MB MBNL3 MBOAT1
MBOAT2 MBTD1 MBTPS1 MCOLN3 MDFIC MDGA1 MED13L MED16 MEGF6 MEOX1 MEOX2 METTL25 METTL4 MFAP5 MFHAS1 MICAL2 MIOS MIS18BP1 MLF1 MLLT3 MME MOB3B MRC1 MRPS31 MSH2
MTHFSD MTMR12 MTMR14 MTR MTSS1 MTURN MTUS1 MXD4 MXI1 MYH10 MYO15B MYO1D MYO1E MYO9A N4BP2 N4BP2L1 NAA11 NAALADL2 NAB1 NAE1 NAP1L1 NBEA NCKAP5 NCKIPSD NCOA2
NDC80 NDE1 NDUFAF6 NECTIN3 NEDD4 NEK11 NEK7 NELFA NEO1 NFASC NFATC2 NFYA NHS NHSL1 NIBAN1 NIN NINJ2 NINL NKAIN3 NLGN4X NLGN4Y NLRP1 NME5 NMNAT3 NMT2
NOSTRIN NOX4 NPAS3 NPHP1 NPPA NPPB NRCAM NREP NRIP1 NRXN3 NTM NUBPL NWD1 OGA OGFRL1 OGT OMD OSBPL6 OSBPL9 P2RY1 PABPC1L PACSIN2 PALM2AKAP2 PAM PAPLN
PAPPA PAPSS1 PARD3B PARP4 PAWR PC PCMTD2 PCNX2 PCOLCE2 PCSK5 PCSK6 PDCD1LG2 PDCD4 PDE3A PDE7B PDGFA PDGFC PDGFD PDLIM1 PDS5A PDZD2 PDZRN4 PEAK1 PELI2 PER1
PGAP2 PGM2L1 PGPEP1 PHACTR1 PHC1 PHF21B PHKA1 PHLPP1 PI16 PIGZ PIK3C3 PIK3CA PIK3CD PIK3IP1 PIK3R1 PINK1 PIP4K2A PITPNM2 PIWIL4 PKN2 PLA2G6 PLA2R1 PLAGL1 PLB1 PLCB4
PLCE1 PLEKHA1 PLEKHA2 PLEKHH2 PLSCR4 PLXDC2 PLXNA2 PNPLA7 POC1B PODN POFUT3 POGZ POLA1 PPIL6 PPM1B PPM1K PPP1CB PPP2R1B PPP2R2B PPP2R2D PRDM8 PRELID2 PREX2 PRICKLE2 PRIMA1
PRIMPOL PRKAB2 PRKAG3 PRKAR2B PRKCE PRKCH PRKD3 PRKX PRKY PRMT7 PROCR PROSER2 PRPS1 PRR16 PRTG PSTK PTBP2 PTCD2 PTCH1 PTGR3 PTK2B PTPDC1 PTPN13 PTPN21 PTPN3
PTPN4 PTPN9 PTPRF PTPRG PTPRM PTPRT PUS10 QPCT QTGAL RAB11FIP2 RAB11FIP3 RAB31 RAB40A RAB40AL RAB40B RAB4A RAB8B RABEP1 RABL2A RABL2B RAD51B RAD52 RADIL RAI2 RALBP1
RALGPS2 RANBP17 RAPGEF2 RAPGEF5 RARB RASA2 RASAL2 RASL11B RB1CC1 RBM43 RBPMS REN REPS1 REPS2 RERE RETREG3 RFTN2 RFX3 RGCC RGL1 RGS11 RGS7BP RHEBL1 RHOBTB1 RHOBTB3
RIMKLB RIMS1 RMDN2 RMND5A RND3 RNF115 RNF125 RNF130 RNF144A RNF150 RNF217 ROR1 RORA RPA2 RPGR RPH3AL RPS6KA2 RPS6KA5 RPS6KA6 RSPH3 RSRP1 RTTN RUFY3 RUNX2 RYR3
SAMD5 SAMD9L SAP25 SCN7A SCP2 SCUBE2 SDCBP SDK1 SEMA3C SENP7 SEPTIN11 SERGEF SERP2 SERTAD2 SESN1 SESN3 SETD3 SETDB2 SEZ6L SFRP4 SFXN4 SGIP1 SGK3 SH3BGRL SH3BP4
SH3RF3 SHISA6 SHOC1 SHROOM1 SHROOM3 SHROOM4 SIN3B SIRT5 SLC10A6 SLC12A6 SLC15A2 SLC1A7 SLC22A15 SLC25A15 SLC25A40 SLC25A45 SLC35D2 SLC35E3 SLC35G2 SLC36A1 SLC38A6 SLC39A10 SLC41A2 SLC43A1 SLC44A1
SLC44A5 SLC45A1 SLC46A3 SLC49A4 SLC4A8 SLC9B1 SLFN11 SLFN13 SLK SLX4IP SMAD7 SMAD9 SMARCAL1 SMARCC1 SMYD3 SNCAIP SNX24 SNX30 SNX7 SOCS2 SORBS1 SORCS1 SORT1 SOS2 SOX13
SP4 SPATA18 SPATA6 SPATA6L SPATA9 SPEF2 SPIN1 SPINK13 SPOPL SPRED1 SPRED2 SPSB1 SPTLC3 SRD5A3 SRGAP1 SSX2IP ST8SIA4 STK17B STK24 STK38 STK39 STON2 STRADB STX7 SUB1
SUGCT SULF1 SULT1C3 SULT1C4 SUPT3H SUSD4 SVEP1 SVIL SVIP SYNE1 SYNE2 SYNPO2 SYT17 SYTL2 SYTL3 SYTL4 TAF4B TAPT1 TARBP1 TASOR TATDN1 TBC1D1 TBC1D12 TBC1D19 TBC1D32
TBC1D9 TBC1D9B TBCD TBCK TBX15 TCEANC TCP11L1 TCP11L2 TCTN2 TENM1 TENM4 TESPA1 TET2 TFDP2 TGFB2 THBS4 THNSL1 THSD4 TIPARP TK2 TLR5 TM7SF3 TMEM116 TMEM123 TMEM131L
TMEM132C TMEM144 TMEM204 TMEM44 TMEM50B TMEM71 TMEM8B TMEM98 TNIK TNS3 TPD52L1 TPM1 TPRN TRAF5 TRIM23 TRIO TRMT1L TRMT5 TRPC1 TSC22D1 TSHZ1 TTC12 TTC21A TTC39B TTC7B
TTC8 TTLL3 TTLL7 TUB TUFT1 TXNL4A TXNRD3 UACA UBALD2 UBN2 ULK1 ULK2 UNC13B UNKL URGCP USP12 USP40 USP53 USP54 UST UTRN VAV3 VIPAS39 VIPR2 WARS2
WASF2 WASL WDFY2 WDR19 WDR27 WDR31 WDR59 WDR90 WEE1 WHRN WIPF1 WNT9A XPO1 XPO7 XYLB YPEL1 YPEL2 ZBTB16 ZBTB20 ZBTB4 ZC3H12B ZDHHC21 ZFAND5 ZFHX3 ZFP30
ZFP90 ZFYVE28 ZKSCAN5 ZMAT1 ZNF136 ZNF160 ZNF235 ZNF263 ZNF274 ZNF280D ZNF287 ZNF333 ZNF347 ZNF362 ZNF365 ZNF382 ZNF420 ZNF438 ZNF471 ZNF516 ZNF532 ZNF618 ZNF665 ZNF667 ZNF704
ZNF710 ZNF827 ZNF880 ZRANB1

Gene list: PMC9528698-NIHMS1835045-supplement-Supp Table 20 4.xlsx-TTN control-Gene TTN
Study: PMC9528698
